Organism: Homo sapiens
Source: Harmonizome dataset ENCODE Transcription Factor Binding Site Profiles (part 1 of 2)
Set type: transcription factor binding site profile
Association: gene-transcription factor binding site profile associations by binding of transcription factor near transcription start site of gene in cell line
Measurement: transcription factor DNA-binding by ChIP-seq

Genes (3962):
C15orf61 AHSA1 SAMD4B HROB SCO2 NARF TIMM9 TRMT61B AFG3L2 SELENOH RLF CTC1 ARID5A FAHD1 PARP6 ZSCAN2 SPC24 APC DNAAF5 C3orf38 DSTN ACBD7 WDR26 SSBP1 QKI
DBNL USP37 YIPF3 KIF24 NDUFAF4 BBS1 KDM1A ZNF678 ARL6 CCNL2 NCAPG BLCAP KBTBD3 FAM161A RNU11 ARID4B ZFAS1 DNAJC27 CDKN3 BIRC5 RPL41 SLC1A5 FOSB RNU4ATAC ITGA3
KDM3A IFT46 THAP2 PPIC POLR2H NT5C2 NHLRC3 DCBLD1 SLF1 HOXA1 FAM161B MED17 NMD3 MTRES1 COPRS PPP1R12B POLR1C RPP38-DT NOC3L HPS3 HS2ST1 PNRC2 TM4SF1 CHTF8 CYB5D1
CEBPD ECE2 EDRF1 CCNYL1 SRRM3 TSC22D2 CAT LOC148413 FASTKD4 PIGL COA5 CDCA8 CACUL1 SCRT1 MYCBP MIR1248 SNORA61 SLFN5 SNORA64 GBA1 MIR933 SNX1 BLZF1 BAZ2B GIN1
NMRAL1 LIN54 GBF1 CDKN2C RAD51 TBC1D12 MRPL10 ZNF813 KIF27 GEN1 SAV1 TMEM67 SAAL1 SART3 ATPSCKMT SIVA1 PPP3CB ANAPC5 DIPK2A KDM4A CHCHD2 ALKBH8 GLRX2 DCTN3 PMAIP1
LYSMD1 SETD1B SACK1D DNAJC19 BSG PDRG1 SPACA9 DIAPH1 STN1 VTI1B ERCC6L2-AS1 ATP6V0D1 RRP9 CDK7 TCP11L1 CENPS-CORT LCA5L DNAAF8 CENPA SDF2 IFT22 HMGXB3 IDH3B GDAP1 PFAS
MRPS2 SYNJ2 CALCOCO2 PRCP EXOC3 BROX ARMC1 CXCL1 CHPT1 LOC100131655 TTC33 NDC80 PFN2 SNORA10 ZNF607 GIT1 LYRM7 AUP1 RPS6KC1 DRAP1 RUVBL1 LRRC24 AARS1 PTGES3 HOXC6
PDHX RGS9BP SEC14L1 SLC35E3 NAP1L4 PSMD2 POR CRKL WTIP OS9 COQ6 UFD1 IK GBA1LP RO60 TUT1 RPP25 PFKFB2 LOC284080 BZW2 BOD1 MRPL4 SMPD2 GTF2H1 VPS33B
ATAD5 RNF181 DUSP1 TRAF3IP2-AS1 ADHFE1 INTS7 SLC36A4 RAB22A MARCHF6 KDM5B NDUFA11 HOTAIRM1 MRPS27 SETD9 THAP8 MTFR2 SNORA71D SKA2 SNORD35B PMS2P4 SMC4 ZNF143 EIF4G1 BBS5 DNAH7
ECHDC1 CASC3 CREBZF SNORD74 KDM2A FITM2 KLF16 LNP1 COX16 SKIC8 ZFYVE1 CLASP1 MIR2110 DDX12P KRAS MCM5 DSCC1 MEA1 WASHC4 GOLGB1 RIOK2 PACRGL UBXN7 TUBGCP6 TRMT61A
ORC2 TRIM6 SZT2 KCTD2 NXT1 MDH2 PIBF1 NEU3 SNORD48 CLCN6 ZNRF2 SHTN1 ZNF789 EBNA1BP2 MFSD11 NOP9 JMJD7 ATXN1 RPPH1 LSS SNORD16 AIFM1 FBXL17 ABHD15 CAMK2D
SF3B1 FAM43A AAGAB SUV39H2 ZNHIT2 CDK5RAP1 TENT5B GCNT2 UTP6 AIDA SPPL3 SFXN5 C21orf58 POLR2A GABARAP RPP38 DNAAF1 FBXO43 INTS13 RABIF TARS2 COQ10A SEMA3C SCRIB SLC38A7
MIR4658 VPS33A FNBP1L CCT5 RPS15A ZFAT IREB2 ESPL1 DNAAF10 UBE2F SNORA80B LOC646903 FLJ37035 DGCR8 PPARGC1B ERCC6L FAM76B GAPDH ZNF215 B2M DDIT4 NANP CNST IRF1 ULK4
IRAK2 IKBIP ENTPD7 EXO1 DDX10 MXD1 PJA2 TMEM18 TADA2B RFC5 POLA2 MIR3917 MALT1 YEATS4 ADGRG6 LOC153684 DNAJB9 SNORD25 GABPB1 CDCA7L ZNF85 LOC728752 NOD1 PANK2 DDX39B
FBXW8 CFAP299 HSPA1L ZNF487 DDAH1 ZNF771 SPRTN PPM1D CFAP70 CC2D2B H3C11 EAF2 THOC6 DCPS ATG3 PPP1R8 LYRM1 ING2 DKC1 BCKDHA NSUN2 RBM14-RBM4 MEN1 CFL1 ZNF816
YPEL5 MIR4687 KIAA0586 RBM42 CWF19L1 NDUFA1 DHFR2 RPL7 MTFR1 ACVR2A CPSF3 CNPPD1 RTTN LOC399815 CTDP1 BARD1 CFAP144 TOR1A DNAJC24 WRAP73 AKAP9 COMMD10 SDC4 STX3 TOMM5
CDC25B DDX21 CAMLG SLC25A13 LOC256880 NCEH1 CCDC137 HNRNPA2B1 FAM3A AURKB HNRNPA1 RPUSD4 H2AC6 UBE3C PKIG ARRDC3 SMC6 MECR IFT52 CDC50A SYNCRIP TCF7L2 ZNF408 SF3B3 NR2F1
TTC28-AS1 ANKRA2 MIR4756 NDUFAF8 MRPL57 IQUB PEX14 THBS3 ATAD2 SCARNA16 HNRNPK NFKBIB GDE1 ZNF436 RPAIN SFR1 COMMD9 ZNF800 MACIR TESK1 ATP5F1E MIR4482 H2BC11 ZMAT3 RSF1
MYOF CHGB ZNF136 SCAF8 DHX38 MYG1 PPIH NUP35 NSA2 WWTR1-AS1 GADD45B TEN1 PRKAB2 H4C8 SMAP2 CHIC2 METTL17 HOXC9 CSAD SPAG16 SCARNA2 CDC42SE2 HNRNPH1 KIF2C SOCS2
POLL HOXB9 ZNF677 PTDSS2 RAD51AP1 ODF2 PUS10 PPA1 FRG1BP LMNB1 PXMP2 RAD9A VPS72 SOX4 POLM MGME1 XPO1 H4C1 H4C2 GMCL1 CPLANE2 FKBPL MCM4 NDUFAF7 GOLGA8B
DHX37 AKR1B1 ABCA11P APAF1 DPH2 H2BC12 ORC3 SAFB PARD6A YKT6 TALDO1 ZSCAN22 NBR2 CD59 TOR1AIP1 LRTOMT NOPCHAP1 SUB1 SAP30BP PPP6R1 RPF1 TMEM222 PRDX6 IMP4 TYMS
PBXIP1 SNHG5 PSMC4 CLN3 KLHL7 LZTFL1 TRNAU1AP CCDC138 HSPE1 FAM24B-CUZD1 VPS13B DNAJC25-GNG10 EFCAB10 ODF2L SCRN3 UBE2S NOLC1 TXNDC9 WDR5B HIGD2A LINC00273 TTC13 PDLIM5 MLLT11 MCOLN1
TAOK3 TAF1B ACOT13 MKLN1 MIR611 NUP133 KLHL24 VPS18 NFKB2 CEP170 COA6 TOB1 HSPBP1 GATC BPNT2 ABTB1 ZNF34 RNF4 HMGA2 TTC12 NAGPA RNF44 TRMT13 ACTL6A CEP95
SIRT6 CIRSR CDK12 FN3KRP HERPUD1 SNORD50A DUSP11 FDX2 TSPAN4 SEC62 KIF20A RAB10 ILK BLOC1S5-TXNDC5 ANXA2R UBE2W SNORD1C SAMD4A EPCIP-AS1 B3GALT4 TMEM87A OGDH GFM1 TMED8 SREK1
AATF DZIP3 BUB3 RBSN NUP37 STK35 WDR70 KRIT1 TRIQK ZNRF2P2 ANKRD12 CDKN2AIP ATP6V1D MIS18BP1 MIF4GD ZNF92 PKN2 CLDND1 PPIL1 DLEU1 LAPTM4A BCL2L1 PDK1 LPCAT3 FEZ2
SNORD12C TBL3 CFAP298 ID1 RAD50 POLR3K LIMS1 PHOSPHO2 H2AC21 TMEM79 ZNF2 ATRN PRICKLE1 HES1 VRK1 EFCAB7 BRMS1L TBC1D16 PDCD4 AKAP13 UBE2F-SCLY SEZ6L2 SAMD15 MBOAT7 LOC100288069
CLIP1 BKGD ZNF488 DOT1L NUFIP2 HELB PSMD3 CAHM ZFYVE26 HAUS5 PPIE RNU12 ZNF250 ZC3H6 BYSL PRMT5 IFT122 H2AC14 NAT9 PBLD VPS8 RAPGEF6 CCT6A CGGBP1 TMSB10
PTEN GON4L FUS MIR22 ZCCHC17 HMCES IPMK METTL18 FCHSD2 SOCS1 USP16 C18ORF21 EPHA2 TAF1D TAF5L ARHGAP1 HSP90B1 STX6 AHCTF1 SENP2 GPHRB AHI1 MRPS35 SEC11C RPS25
ADSS2 H2BC8 LCLAT1 NME1-NME2 LOC100129917 RBFA ABHD10 AP1S3 WDR55 MAT2A MIR3912 TONSL ATP6V1C1 RUNDC3B ANKZF1 ZNF695 HHEX HAGH TRIM5 EIF3K RPL10 LRRC49 C16orf46 ANGPTL5 PSMC3
TMEM209 ZNF701 H2AC7 ZNF569 HASPIN RAB11FIP3 PPIL3 TMEM186 NARS1 RCCD1 ZNRD2 C6orf120 RSBN1L ID3 PHIP CHMP2A ARFGAP2 INTS15 NAGK CEP43 GNB2 TEPSIN NDUFS5 DNAJC9 ING5
CFAP410 ATP23 ANKHD1-EIF4EBP3 PANK1 H2AC12 MRPS24 MRPS6 PICALM BBX WDR1 ZNF446 CDK6 VPS53 HYCC2 STIP1 ZNF805 PEX39 LINC00471 GMNN FLAD1 GANAB NR4A2 IGHMBP2 RAB11FIP2 MND1
NCOA3 PRRC1 RPRD1B HAUS7 COX11 LOC100507250 AASDHPPT GEMIN8P4 STAG2 MPHOSPH10 SNX13 RCC2 RNASEK MRPL44 USPL1 SNORD60 CCDC40 CEP290 KIF20B PEX16 LMLN MIR4727 RNF139 H2BC6 TOP1MT
KPNB1 CFAP58 CNPY4 FZR1 RAB5B UBL5 PHB1 AURKA CCDC191 ORC1 SNORA13 CITED2 MRPL21 ZFPL1 EED SUMO1 NDUFB9 APTX FBXO17 SNHG6 TSEN54 TTF2 PEMT CSKMT ACTR6
SLC5A3 LINC01011 COPB2 VMAC OTUB1 S100A13 CEP55 MIR3939 RHOB PPID PPP1R7 BLTP3B PSMA3-AS1 EEF2K ZNF639 AIRIM DISP1 RPL7L1 SPATS2L SUPT6H NME3 EPN1 KHDC1 RNF167 PPM1L
KLHDC4 GRB2 ALG3 ZBTB37 MMP24 FAF1 PPOX METTL2A PPWD1 APLF MB21D2 CTH OSTM1 CLASRP DGKE PPT1 NET1 LRFN4 KNTC1 RNH1 CETN4P SNORA67 BDNF-AS ATP5MK AMOTL2
RPSAP52 ZHX1-C8orf76 CKS1B PLCH2 SAP30 NIFK DNAI1 OSGIN2 MXI1 LOC100289361 ERG28 LOC100507373 GALK2 ZBTB10 NRDC SRSF8 KGD4 CUEDC2 HMGB1 GTPBP10 ZNF214 MIR3648-1 CCDC39 TLNRD1 ASPM
ZBTB45 MYO10 PRMT1 CTR9 NCOA2 FBXO3 PIP4P2 THOC1 ZNF345 MFAP3 TRMT6 APBB2 ALG5 OXNAD1 DNM1L BCCIP CIAO1 ZNF599 HOMER1 HMOX2 SPRED2 GRK5 ZNF681 FAM168B RBM25
TBC1D15 NAMPT ICE1 ERAL1 PSMD14 PLK1 PLCE1 SNHG11 CYCS SELENOW KBTBD2 GABPB1-IT1 RPS8 AQR C18orf54 SREBF2 HECW2 KAT2B SNX5 ZKSCAN5 ZNF491 ADK AIMP2 UBALD2 PDCD6
OSBPL11 USP36 CDK1 UBR7 BCL7A FANCG CENPO GOLT1B RNF25 TFIP11 SOX13 C4orf33 PEX11A TRIM24 ROMO1 MRPS23 SPATA17 RIMOC1 AXDND1 DUSP10 NUBP2 SPAG5 FOXP2 HM13 PAQR4
TTC23L H2AC16 CEP83 NSL1 PDCD10 LOC100268168 CDIN1 SCAMP5 RBM4 UBB DNAAF4-CCPG1 RFFL STAG3L4 SUMF1 SPNS1 BICD1 TPI1P2 TFDP2 WDR76 SF3B6 FASTKD2 SLC25A22 ATOSB TMEM150A NOL6
RPL3 TTLL5 EIF4B MAPKAPK5 AMDHD2 CDC25C TNFRSF1A COMMD2 DYNC2I1 PALB2 FOXJ3 LOC728323 ZNF367 DYNLT2B G2E3 KLHDC3 CPEB3 RTF1 HSPE1-MOB4 VCL GSPT1 SPA17 MIR449C PFDN2 VPS28
FIBP BMS1 PRIM1 PIK3R1 REV1 MTO1 LOH12CR2 FASTKD5 PIGK FDXR TAGLN2 UCHL5 MBD4 SLC25A36 STK38 WSB1 ALDH9A1 KLHL18 H2AZ1 ITPA WIPI2 SMCHD1 CWC15 DENND5A RRS1
U2AF2 U2SURP TSLIG1 FEM1B FAM86HP FOXH1 SPOP ZNF530 TTLL7 ENDOV RAD9B COXFA4 GPN3 MYLK-AS1 USP20 DDX41 SNORD27 TAF4B MIR632 UBE2B ITGB3BP SF3A1 TAF11 ZNF260 EFL1
YIF1A GOT1 NFATC2 LIG1 DCK RSRP1 HMGB2 BLOC1S1 PSME4 TSLIG3C SMC2 DDAH2 DPCD MTIF2 HOXB5 RRM2 KIF4A DTWD1 ADAT1 GPATCH11 STK17A PER2 GEMIN6 INSIG1 PDXDC1
SESN3 GLB1L H2AX MRPL17 SLC49A4 CCDC148 MAML3 IER5 LETMD1 RBKS E2F8 SNAP47 TMEM97 IDI1 WTAP ACTG1 ECHS1 MIS18A RSRC2 SEC24C MTFR1L NTAN1 STX16-NPEPL1 ZNF696 BTG1
CS IVNS1ABP FAAP100 DBF4B UPP1 TOB2 YOD1 LOC100287042 HSPBAP1 PIK3CA FAM8A1 SEC22B SESN1 TICRR FAM162A NUDT15 PLEKHM3 KCNMA1 KIF15 SLC35F6 TCTN2 ZDHHC16 RPL28 PRMT7 SLC7A11
DIS3L2 DYNC1I2 MIR4754 HAPLN3 CHCHD7 GOLPH3 RBM28 HNRNPUL2-BSCL2 RIC8A ZNF443 MIMS1 PIP4K2C MRM3 MRPS17 SNORD75 ZCWPW1 SLC60A2 GNPAT PEX19 PPFIBP2 HOXC4 ZNF181 CCAR1 AEN CFAP69
CNBP NUAK2 E4F1 DDX25 TAF13 MAP3K1 EIF2B3 RPL11 ZNF420 H3P6 PARN COQ2 CCDC25 C15orf40 METTL23 GTF2B CAV1 MARCHF4 TFPT WASHC5 PPP1R14A TRMT11 CHAMP1 HSPD1 RIOK1
TOPORS LRWD1 ZNF485 PLEKHA8 TNFAIP3 NEK2 URB1 CFAP61 PITPNB GNG4 MTX2 UTS2B ARL6IP6 KCTD5 COQ4 ZDHHC4 ZUP1 VPS45 H3-3A C2orf69 RPLP0 RPL35A CDC73 UNKL RMND1
MDM2 NDUFA2 LXN AP4E1 GTF3C4 JMJD1C CPEB4 KCTD20 UBE2Q2 BANF1 LOC100507501 PREPL MIIP GNL3 SPRY4 MIR7-3 FMNL2 ACAD10 AFF4 ATOSA TIGD6 SCAMP1 RSPH3 RNMT HOXC5
ATG12 BHLHE41 TOR3A MRPL18 LOC100506804 DEPDC1B AARS2 ING3 IPO4 POP4 SLC35F2 ZNF585B DPH3 GDPGP1 TCP11L2 CASC2 POLH PCNT CEP63 TIGD5 ATP6V1H FAM216A POLR3G RNPC3 PIF1
ZNF431 TPX2 RPL24 FANCD2 COP1 NFKBID CCNJ FKBP14 CD44 PRADC1 TAF12 ZFYVE21 ID2 ZNF331 SLC2A8 FBXL6 PIH1D2 DAGLB ZNF652 SMAD3 TRMT10C PCSK4 CLTC SNORD46 CCP110
PIGS CGAS MCOLN2 PARK7 QPCTL OSCP1 MMS22L NCR3LG1 PKP4 DPAGT1 PABIR3 AK9 PAN3-AS1 SAP18 BRCA2 NKRF DDX50 HSPA8 THAP10 STEEP1 REEP3 TAF5 ZZEF1 MATCAP2 CNPY3
CCDC97 LOC646762 ZNF30 TAF6L KNOP1 MPLKIP FOXD3 GHITM AFMID PSENEN GNPNAT1 AHR EIF2S1 MEF2A ZNRF2P1 PSMA2 RNF38 TAF1A SLC2A1 PIGT CDC7 ATP6V0C LRRC40 SYVN1 TMTC3
MST1P2 MMS19 SSH2 SAR1A TMEM231 PDE12 PTPN11 KCNG3 SLC39A6 NR1D1 SAMD13 ALG8 IGF2R PAK2 E2F5 SNORD12 NSRP1 KIF18A WDR4 SRD5A1 KLHL12 UBE3D IER2 RBM14 SERF2
CD68 SNORA9 DBF4 MFN1 CD63 GTF2H3 PNPLA2 CHUK CHMP1A MRPL36 CENPU UBE2G1 MRPL13 HSPB1 SEPTIN7 CTSC PIGF NOC4L IQCB1 MDN1 TDP2 HNRNPA0 ADM H2AC11 HOXB7
ISCU DUSP6 SLC35A2 TRIM47 MYBL2 SNORA70 LMNA HDAC3 ANAPC1 NAT10 PRPF31 KIF9 TSC2 BLOC1S6 SMG5 BUB1B CEP126 IQCK MIR4523 U2AF1L4 TERF2IP LINC01547 TARS1 PHOSPHO2-KLHL23 ABCF3
RTKN2 CCNB2 ETNK1 RPSA EIF3A ZFP91 SRRM1 PHF13 GLOD4 LRP10 S100A6 MARF1 HACD2 SLC2A4RG MIR3153 MPC2 LOC81691 ARMC10 C19orf48P TFB2M SERINC1 FANCB ZNF551 LGALS8-AS1 MRPS18C
RPLP1 BMPR2 REEP6 EEF1D PNO1 QTGAL VPS35 EPC2 NOP14 SNORD31 HIF1A HJURP LAMTOR3 KLHL20 CTU2 CCT7 LOC100507462 DDX46 SELENOT TBCCD1 PGD UBE2D1 C11ORF48 TOM1L2 SAXO2
TASP1 ALDOA SNORD43 PIGA ZNF326 PRKAR1B EPRS1 MIR636 SNHG20 LMBR1 FBXL13 PIAS1 ZNF503 DCAF13 DNMBP CFAP65 VTA1 RBBP4 TMEM242 ZMYND19 CPNE9 XRCC2 ATE1 GOLIM4 PLD1
MCM7 GAS2L3 CCDC150 POFUT2 CREB3L4 FLJ13224 SERINC4 SKA1 SOX9 TBX2 SNRPD2 SLC35G1 COPS3 TOPBP1 AHDC1 TRIP13 RAD1 ZZZ3 CDC26 RUSF1 WDR74 C2orf76 OPA1 BLOC1S5 NABP1
SF1 EIF2S2 NDUFAF2 KDM7A ETV1 BAZ1A ZRANB3 PGRMC1 AK8 INSM2 RPL30 TSR3 SCNM1 MIR4258 CREBBP RNF115 DBR1 ZC3H10 HDGFL2 CLSPN CTDSP2 HAS2 NUP107 RPS11 VAMP3
STMN1 SS18 FIGN KIF14 TAMM41 EMC2 IFT172 PARP2 SNORA78 HSPH1 SMIM29 TXNDC11 OSR2 MDH1 TPCN1 H2BC13 TFAP4 SIN3A OTUD5 MAPK14 MIR4466 TRIAP1 HYCC1 H1-5 DLX2
FAM222A ATP6AP1 SLC25A32 ACTR3 CEP350 FIS1 SEC23A TNPO3 LRRC1 HCFC2 MRPL45 FAM24B TYMSOS MIR3656 POGLUT2 DPH1 EIF3I RRN3 MCM10 BAG2 SUPV3L1 H2AZ2 LOC652276 MAZ CIDECP1
SNORD2 EIF2B1 REST TATDN1 IRF2BP2 CCND1 CIP2A FXR1 DTL PXT1 POLE MORF4L2 STXBP4 STK16 HNRNPA1L2 FBXO5 PMEL ROCK1P1 CCNG2 ERICH6 PTRH2 FAM111B PMVK MAD2L1 OXLD1
MRPS22 POLDIP3 DNTTIP1 VGLL4 ZNF525 GGPS1 DCAF10 EXOC7 INTS4 SLC12A2 H3C2 QTRT2 MRPS12 PDCD7 QRICH1 FAM227B TPT1 PPIA PRC1 MFN2 ABCA15P SDAD1 GPAM ACAT1 HNRNPD
ZNF146 MIR4740 CALCOCO1 ZNF273 H2AC8 BIRC6 BEND6 ZMPSTE24 CLP1 PSMB1 ORC5 HBP1 TMEM106B ATM GTSE1-DT UTP18 MYO9A LRRC28 PARP3 WFDC3 NAPEPLD SLC16A6 NPHP4 MSL2 CIB1
GCAT TBCC PCDH9 RHOF ENTPD3-AS1 CENPI SAFB2 RIT1 AP3B2 ESCO2 LOC100128164 SIPA1L3 INTS12 BAIAP2 NUP88 ZNF778 NIT1 MRPL3 SLC39A11 DEPP1 ESYT1 ANG ORMDL3 H2BC14 PARL
UBR2 POU2F1 UBE2Z NIPAL3 CCNB1 ZNF843 PPIL6 AHNAK UNG TRMT1 XPO5 TYW5 ARHGAP19-SLIT1 ATF1 RELL2 PRPF6 COPS4 PDGFA CLCN2 RNF111 UBTD2 LTV1 C11orf58 ZNHIT6 TOR2A
PDE5A CYB5R4 RPL27A RHEB ANKS1A PSAP FOXO3 SNORD29 ZW10 SNAP25 SLC25A28 VAMP1 TMEM238 COX6B1 GNPTG EXOSC1 USP2 CFAP206 MIR4519 EPB41L5 IMP3 POLR2F JUN SRSF2 NCOA7
OGA POLG HAPSTR1 PRKAG1 POLR3C NUDCD2 COPS7B SLC30A7 WDR44 GDI2 SNORD76 CDC40 TMEM181 ASF1B PUS1 RIGI FAM117B TRAF3IP2 PARPBP ZGRF1 PDZD11 KCNAB2 R3HDM1 SLC25A16 BASP1
EIF2AK1 UTP15 DLD ARHGAP31 RNASEK-C17orf49 FOSL1 GRK6 TRIM6-TRIM34 TMEM120A HOXC10 C20orf96 ERCC6L2 FAM219A GAB3 CIT POLG2 DBT RSRC1 NRP1 CPEB2 LIAT1 PPP2R5A NRM MIR3678 KDM4D
ZNF460 RAD54L DOLPP1 SRSF1 SNORD101 PRRT2 H2AC15 TTC27 NFE2L2 XRN1 LOC389247 PLXNA3 SPC25 IFFO2 REV3L PRR11 TGOLN2 SEC22A SNORA6 YWHAQ WDR87 HLTF TUFT1 TOM1 HNRNPH2
TTC1 SLC7A6OS USP5 SNX15 PRECSIT ARL4A ATG2A PRPSAP1 PPIL4 TIGD2 SIRAL1 NCAPH RAB30 GNG5 ZNF850 DDX1 WDR12 GLUD1 KBTBD7 DYNC2LI1 REPS1 CFAP43 ME3 RGL2 ARID5B
HIPK3 RER1 CDKN1B JMY KIAA0753 DRG1 MRTO4 ZNF346 HERC4 ZNF324 SIAH2 PAK4 IGFLR1 RPL37 NUDT22 UVRAG REL MOV10 PABIR2 SENP7 ATAD1 SLC7A5P1 NUDT16 ATXN7L3B ERLEC1
MFGE8 NUDT3 NPC2 BLOC1S3 DNAJA1 HPCAL1 MCCC2 STX16 IBA57 MAPK8IP3 SPATA33 CD164 CABLES1 KIAA0513 OSER1 BMERB1 EFCAB6 ERI2 DNAJC25 NPM1 ITPRID2 NFIC PTPN12 GLA VMP1
CRYM ACTR2 UBAP1 PGS1 JMJD6 KCTD7 PLCL1 MTFMT MICOS10 TSFM ZNF546 FLNB NEAT1 ZNF20 MNT VPS26B CEP164 SPRED1 THAP5 GALE CCDC15 RECK LOC100133315 ZNF675 SNRPE
ABCB6 PRKDC NUCLEOLIN CEP162 AP5M1 SLC15A4 BTBD10 RAD17 ANKRD42 MATCAP1 SECISBP2L ASB3 NPAS4 GTF2F1 LYSMD3 H2BC7 BUD13 LRRC37A3 TBP CNNM2 ZNF17 RCAN1 COQ8A BCL7C BHLHE40
GRHPR PAK1IP1 MTHFD2 CATSPERG FKBP10 SLC35B2 NOCT ACBD3 KPNA4 PFDN4 OCLN DLAT ZNF780B SEC24A DISP2 LOC100270746 CDK13 ISOC2 NUP43 COX20 RMDN3 SIRT2 FEM1C STT3A LIG3
PCNA-AS1 S100A10 DDX31 TRIM65 CALR LMBRD1 NUP205 DCPH1 HCG25 P3H4 VTRNA1-2 ARPC1A TTC23 TSHZ1 KPNA1 SIX5 MMGT1 MYO1E CPLX2 CIAPIN1 CLK1 KRI1 LNPK BIRC2 TRAF4

Set: SIN3A_Panc1_hg19_2
